fumarate hydratase activity
Rattus norvegicus, Gene Ontology annotations

Catalysis of the reaction: (S)-malate = fumarate + H2O.

Identifier: GO:0004333
Parent terms: is a hydro-lyase activity
Aspect: molecular function
Evidence codes: IBA biological aspect of ancestor; IEA electronic annotation; IMP mutant phenotype; ISO sequence orthology; ISS sequence or structural similarity

Genes annotated directly (1):
- Fh (fumarate hydratase): enables, IMP PMID:2914923; IEA; ISS; IBA; 1 more
